Organism: Homo sapiens
Source: Enrichr library Achilles fitness
Set type: genes whose shRNA knockdown changes the fitness of a cancer cell line more than in other lines
Resource: http://www.broadinstitute.org/achilles

Fitness increased (156):
EIF6, ZNF275, LCN15, KCNK10, CYP3A4, IRF8, NLRP12, SEC24C, SIRT5, RING1, BARHL1, KCNJ5-AS1, WFDC10B, OR6B3, SLC25A20, ALDH2, DRD2, FBN2, PDE4DIP, RYK, ZNF462, ASGR1, EIF4A3, TAS2R42, FLG2,
OR2AK2, TNK2, PAN3, MYL7, NDC1, PLXNB1, GATA6, B3GAT2, CYP21A1P, PLPP4, MRPL37, SRSF7, DIAPH2, CDKN1C, OR52L1, ADAR, CYP26A1, ACTN4, OR51T1, PTGES3, HRG, AEBP1, PIK3R1, MAPKBP1, FIP1L1,
ATP5MC3, ATP6V1B2, CDK19, ROCK2, LSAMP, PLAAT1, CASP14, EBNA1BP2, PTGR1, ATF2, RAB11FIP3, PDLIM5, TRAIP, MLKL, ATP6V0C, RNF19B, ITGA9, LSM6, PLPPR1, CCT6A, LYPLA1, PDCL, IFNA2, SYCP2L, PEDS1,
NME5, ARHGAP15, POLR2B, CCNC, SLC35E4, AGFG1, ACLY, EFTUD2, MYL12A, SLC23A1, ZMYND11, RNMT, ACOT2, ACACA, PDCD1, RANBP1, PCDHA11, CYBA, MYL12B, PKHD1, ST6GALNAC6, SLC39A13, SNHG29, PEX11B, PLPPR2,
MXI1, NSRP1, AP2S1, ESX1, NUP58, DYNC1H1, ZNF557, TAOK1, DHPS, XYLT2, EEF2, MICU1, NR5A1, NRG1, FOXK1, ING2, RASGEF1C, CLXN, FBXW11, AP2M1, CNNM4, USP34, PLPP1, CLN8, LILRP2,
ZSCAN10, DEPP1, CPN1, TP53, YPEL2, NUP54, TTK, RARA, RGS19, TFAP4, SMU1, PSMD13, TRIM26, CIC, ALDH1B1, MYH9, ATP1A3, MRGPRF, RHAG, ADGRD1, RPL22, RABEP1, NAE1, OR7G2, H3-4,
PSMB5, UGT1A5, CYP11A1, POLR2C, PSMD7, MPO

Fitness decreased (94):
ACR, AGTRAP, AHCYL1, APAF1, ARL9, B3GNT2, C11orf24, CACNA2D2, CAPS2, CCNL1, CELF3, CES1, CFLAR, CHRM4, CLNS1A, COX7A1, CRYBB2, CYLD, DCSTAMP, DPYD, DSG1, EBAG9, EGFL6, EGLN1, EIF2B3,
FGD4, FKBP9, FKBP9P1, FLNB, FLT1, FOXE3, GATAD2A, GIMAP1-GIMAP5, GIMAP5, GLYR1, GSK3B, HAS1, HNF1B, IGFBP5, ITGAV, KDM3B, LIPE, LIPM, LYRM2, MAPK14, MARCO, MDM4, MNAT1, MUC7, MYH7,
NAAA, NHLH2, NR2E1, NTRK3, PAX8, PIP4K2C, PLA2G6, PLCB2, PLEKHG3, PPP2R2D, PRCP, PRDX1, PSIP1, RAB40B, RIMS3, RNF217, RPS25, SAFB, SAP30L, SCRT1, SLC25A33, SLC25A4, SLC30A8, SLC4A5, SLCO1B1,
SMARCA4, SRP19, STK17A, TEAD1, TFB2M, TIMM8A, TRIM24, TXNDC15, TXNRD1, USP9X, VAPA, VEZF1, VHLL, ZNF211, ZNF569, ZNF610, ZNF780B, ZP2, ZZEF1

Gene set: SLR21-kidney
